Organism: Homo sapiens
Source: Enrichr library BioPlex 2017
Set type: proteins that physically interact with the named protein or belong to its complex
Resource: http://bioplex.hms.harvard.edu/

Genes (17):
EPM2A, GYS1, PPP1R3D, AMY1C, KLRG2, GYG2, WDFY1, PRKAB2, GABARAP, GBE1, AGL, GABARAPL1, GYS2, PYGB, GYG1, MID1, PPP1R3C

Set: STBD1
